Set: Uterus-fibroblast
Species: Homo sapiens
Database: Harmonizome dataset Tabula Sapiens Gene-Cell Associations
Description: fibroblast from uterus associated with CL_0000057 (Tabula Sapiens)
Set type: cell type
Association: gene-cell type associations by differential expression of gene across cell types
Measurement: gene expression by RNA-seq

Genes (100):
TUBA1A, ISG15, PGRMC1, GADD45G, C1QTNF6, IFI6, SPON2, SERPINH1, IER5L, RAMP1, LGALS1, TMEM158, ESR1, P3H1, DAXX, PMEPA1, ZNF516, ING1, COL1A1, KCNAB3, MMP11, ADAM12, CLEC11A, SULF2, COL27A1,
ALDH1A2, HES6, FJX1, PTCH1, HOXA10, ECM1, CACNB3, GPX7, TSHZ3, INAFM1, RORB, PTK7, CACNA1D, LY6E, COL7A1, NEFM, PRSS12, NR2F2, FKBP7, LONRF2, AMZ1, RTN4R, BMP1, EGR3, ADRA2C,
DCBLD1, CLIP2, HSPH1, SMOX, SNCAIP, SDK1, EBF4, GBP1, CHSY1, CCDC184, PIP5KL1, DUSP8, VGF, CPXM1, TCEAL7, IFI27, GLI1, NFKBIE, PGR, JPH4, COL5A1, PCOLCE, SPARC, WNT4, PRAF2,
CCDC74A, DIO2, EVA1B, ANKRD13B, ZBTB21, P4HA2, PPP1R15A, ISLR, THY1, TMEM200A, P3H3, TMEM120B, KIF5A, NFATC1, JAZF1, SPSB1, GNG4, OAF, PLK3, SLC5A3, PTMS, CCBE1, IL11, ATP8A2, MEX3B
